microRNA set: NONHSAG018664
Species: Homo sapiens
Database: miEAA, NPInter precursor

microRNAs (2):
- hsa-mir-216b
- hsa-mir-32
